Organism: Canis lupus familiaris
Source: Gene Ontology annotations
Aspect: biological process
Evidence codes: IEA electronic annotation

Genes annotated directly (1):
- ALDH1A1 (aldehyde dehydrogenase 1 family member A1): involved in, IEA

GO term: fructosamine catabolic process
The chemical reactions and pathways resulting in the breakdown of fructosamine, a fructose molecule containing an amino group in place of a hydroxyl group.
Identifier: GO:0030392
Synonyms: fructosamine breakdown; fructosamine catabolism; fructosamine degradation
Parent terms: is a fructosamine metabolic process; is a amino sugar catabolic process
